Set: cellular response to osmotic stress (GO:0071470)
Species: Saccharomyces cerevisiae
Database: YeastEnrichr library GO Biological Process 2018
Set type: genes annotated to a Gene Ontology biological process

Genes (27):
CDC14, CKA2, CTT1, FLC2, FRT1, FRT2, FUS3, GRE3, HOG1, HSP12, HSP30, KSS1, MCK1, MNN4, MOT3, MRK1, NUP42, PBS2, PSR1, PSR2, RIM11, ROX1, SLT2, SMK1, SSK2,
TTI2, YGK3
